GO term: protein K6-linked ubiquitination
Species: Bos taurus
Database: Gene Ontology annotations
Description: A protein ubiquitination process in which a polymer of ubiquitin, formed by linkages between lysine residues at position 6 of the ubiquitin monomers, is added to a protein. K6-linked ubiquitination is involved in DNA repair.
Identifier: GO:0085020
Synonyms: protein K6-linked polyubiquitination
Parent terms: is a protein polyubiquitination
Aspect: biological process
Evidence codes: IEA electronic annotation; ISS sequence or structural similarity

Genes annotated directly (1):
- BRCA1 (BRCA1 DNA repair associated): involved in, IEA; ISS

Genes annotated directly: involved in, IEA (7):
- RNF25 (ring finger protein 25)
- RNF14 (ring finger protein 14)
- BARD1 (BRCA1 associated RING domain 1)
- UBE2D4 (ubiquitin conjugating enzyme E2 D4)
- RNF6 (ring finger protein 6)
- WDR24 (WD repeat domain 24)
- RNF144A (ring finger protein 144A)

Genes annotated directly: involved in, ISS (5):
RNF8, UBE2D3, UBE2J2, UBE2S, UBE2T
